Organism: Mus musculus
Source: Alliance of Genome Resources curated wild-type expression
Aspect: anatomical structure

Genes expressed here (1):
- Slc17a5 (solute carrier family 17 (anion/sugar transporter), member 5): (TS28, immunohistochemistry) PMID:16023578

Structure: central thalamic nucleus
Identifier: EMAPA:35210
Parent terms: is a thalamic nucleus; part of intralaminar thalamic group
